Organism: Mus musculus
Source: DoRothEA
Confidence scale: A (highest, curated) to E (lowest, predicted from motifs or co-expression)

Confidence B, negative mode of regulation (1):
Cyp19a1

Confidence B, positive mode of regulation (12):
Alox5ap, C3, Ccnd1, Cftr, Gadd45g, Gramd1a, Il6, Nfil3, Pou5f1, Ptgs2, Tnf, Trf

Transcription factor: Cebpd (CCAAT/enhancer binding protein delta)
